# rhabdomyosarcoma

Organism: Mus musculus
Source: Rat Genome Database disease ontology annotations
Evidence codes: IMP mutant phenotype; ISO sequence orthology

A skeletal muscle cancer that arise from skeletal muscle progenitors.

Genes annotated directly (35):
- Cdkn2a (cyclin dependent kinase inhibitor 2A): ISO PMID:21565688
- Angpt2 (angiopoietin 2): ISO PMID:17849463
- Rras2 (RAS oncogene related 2): ISO from ClinVar PMID:17656362
- Nf1 (neurofibromin 1): ISO from ClinVar PMID:10094256
- Fbxw7 (F-box and WD-40 domain protein 7): ISO from ClinVar PMID:24436047
- Slc67a1 (solute carrier family 67 member 1): ISO from ClinVar
- Rbm10 (RNA binding motif protein 10): ISO from ClinVar PMID:21910224
- Sdha (succinate dehydrogenase complex, subunit A, flavoprotein (Fp)): ISO from ClinVar PMID:20484225
- Msh6 (mutS homolog 6): ISO from ClinVar PMID:21520333
- Cbl (Cbl proto-oncogene): ISO from ClinVar PMID:17446348
- Raf1 (Raf1 proto-oncogene, serine/threonine kinase): ISO from ClinVar PMID:16266992
- Pik3ca (phosphatidylinositol-4,5-bisphosphate 3-kinase catalytic subunit alpha): ISO from ClinVar PMID:20593314
- Alk (anaplastic lymphoma kinase): ISO from ClinVar
- Ptprs (protein tyrosine phosphatase receptor type S): ISO from ClinVar PMID:27993330
- Ptma (prothymosin alpha): ISO from CTD PMID:16669873
- Kras (Kras proto-oncogene, GTPase): ISO from ClinVar PMID:15696205
- Myc (Myc proto-oncogene, bHLH transcription factor): ISO from ClinVar PMID:27993330
- Vegfa (vascular endothelial growth factor A): ISO from CTD PMID:16116481
- Mtor (mechanistic target of rapamycin kinase): ISO from ClinVar PMID:27993330
- Notch1 (notch 1): ISO from ClinVar PMID:11003647
- Fgfr4 (fibroblast growth factor receptor 4): ISO from ClinVar PMID:19809159
- Nras (Nras proto-oncogene, GTPase): ISO from ClinVar PMID:10574788
- Ptch1 (patched 1): IMP PMID:19321799; ISO from ClinVar; ISO from CTD PMID:19155313
- Timm10 (translocase of inner mitochondrial membrane 10): ISO from CTD PMID:16669873
- Brca2 (breast cancer 2, early onset): ISO from ClinVar PMID:10188893
- Igf2 (insulin-like growth factor 2): ISO from CTD PMID:7981680
- Cnr1 (cannabinoid receptor 1): ISO from CTD PMID:19509271
- Rest (RE1-silencing transcription factor): ISO from ClinVar PMID:26551668
- Cad (carbamoyl-phosphate synthetase 2, aspartate transcarbamylase, and dihydroorotase): ISO PMID:7053379
- Sdhc (succinate dehydrogenase complex, subunit C, integral membrane protein): ISO from ClinVar PMID:23083876
- Sufu (SUFU negative regulator of hedgehog signaling): ISO from ClinVar PMID:16294371
- Trp53 (transformation related protein 53): ISO from ClinVar PMID:10411893
- Dicer1 (dicer 1, ribonuclease type III): ISO from ClinVar PMID:15242644
- Pms2 (PMS1 homolog2, mismatch repair system component): ISO from CTD PMID:19293170
- Ctnnb1 (catenin beta 1): ISO from ClinVar PMID:10213482

Further genes annotated to more specific terms (21):
- Acvr1 (activin A receptor, type 1)
- Arid1a (AT-rich interaction domain 1A)
- Bcor (BCL6 interacting corepressor)
- Braf (B-Raf proto-oncogene, serine/threonine kinase)
- Bub1b (BUB1B, mitotic checkpoint serine/threonine kinase)
- Ctcf (CCCTC-binding factor)
- Dmd (dystrophin, muscular dystrophy)
- Ep300 (E1A binding protein p300)
- Fgfr1 (fibroblast growth factor receptor 1)
- Foxo1 (forkhead box O1)
- Lrp1b (low density lipoprotein-related protein 1B)
- Map2k1 (mitogen-activated protein kinase kinase 1)
- Myod1 (myogenic differentiation 1)
- Pax3 (paired box 3)
- Pax7 (paired box 7)
- Ptpn11 (protein tyrosine phosphatase, non-receptor type 11)
- Setd2 (SET domain containing 2)
- Smarca4 (SWI/SNF related, matrix associated, actin dependent regulator of chromatin, subfamily a, member 4)
- Trp73 (transformation related protein 73)
- Wwtr1 (WW domain containing transcription regulator 1)
- Yap1 (yes-associated protein 1)

Identifier: DOID:3247
Synonyms: rhabdomyosarcomas
Parent terms: is a skeletal muscle cancer
Child terms with annotated genes: embryonal rhabdomyosarcoma (27); spindle cell rhabdomyosarcoma (1); alveolar rhabdomyosarcoma (13)
